# Zkscan4 (zinc finger with KRAB and SCAN domains 4)

Organism: Mus musculus
Source: RegNetwork

Targets (2):
Nkapl, Pgbd1
